# MED4-AS1

Organism: Homo sapiens
Source: miEAA, NPInter mature

microRNAs (4):
hsa-miR-212-5p, hsa-miR-362-5p, hsa-miR-500b-5p, hsa-miR-652-3p
